# PMC10498649__F2

Organism: Homo sapiens
Source: Harmonizome dataset PFOCR Pathway Figure Associations 2024
Set type: pathway
Association: protein-pathway associations extracted from figures in published literature
Measurement: association by literature curation

Lipid metabolic alterations induced by oncogenic events and TME cues (Pathway Figure Optical Character Recognition, )

Genes (8):
- ACLY (ATP citrate lyase)
- ACSS2 (acyl-CoA synthetase short chain family member 2)
- AGPAT2 (1-acylglycerol-3-phosphate O-acyltransferase 2)
- CD36 (CD36 molecule (CD36 blood group))
- FASN (fatty acid synthase)
- GLUD1 (glutamate dehydrogenase 1)
- MYC (MYC proto-oncogene, bHLH transcription factor)
- PTEN (phosphatase and tensin homolog)

Study: PMC10498649
Link: https://pfocr.wikipathways.org/figures/PMC10498649__F2.html
